Organism: Rattus norvegicus
Source: Rat Genome Database disease ontology annotations
Further genes annotated only to more specific terms: 8491
Evidence codes: ISO sequence orthology

Genes annotated directly (2):
- Smarca4 (SWI/SNF related BAF chromatin remodeling complex subunit ATPase 4): ISO from CTD PMID:26343384
- Sox2 (SRY-box transcription factor 2): ISO from CTD PMID:26343384

Disease: Thoracic Neoplasms
New abnormal growth of tissue in the THORAX.
Identifier: DOID:9007920
Synonyms: thoracic neoplasm; thoracic tumor; thorax neoplasm; tumor of thorax
Parent terms: is a thoracic disease; is a Neoplasms by Site
Child terms with annotated genes: thoracic benign neoplasm (2); thoracic cancer (4092); Respiratory Tract Neoplasms (6814); Thymus Neoplasms (4092); Mediastinal Neoplasms (2)
